Term: multifocal dystonia
Species: Homo sapiens
Database: DISEASES (Jensen lab), knowledge channel; confidence from 1 to 5
Description: A dystonia that involves two or more unrelated body parts.
Identifier: DOID:0050837
Parent terms: is a dystonia
Child terms with annotated genes: dystonia 16 (1)

Genes annotated directly (1):
- PRKRA (protein activator of interferon induced protein kinase EIF2AK2): confidence 5, MedlinePlus
